GO term: toxic substance binding
Species: Sus scrofa
Database: Gene Ontology annotations
Description: Binding to a toxic substance, a poisonous substance that causes damage to biological systems.
Identifier: GO:0015643
Parent terms: is a binding
Aspect: molecular function
Evidence codes: IEA electronic annotation; ISS sequence or structural similarity

Genes annotated directly (3):
- A4GALT (alpha 1,4-galactosyltransferase): enables, IEA
- ALB (albumin): enables, ISS
- TMEM181 (transmembrane protein 181): enables, IEA
